GO term: tetrapyrrole binding
Species: Rattus norvegicus
Database: Gene Ontology annotations
Description: Binding to a tetrapyrrole, a compound containing four pyrrole nuclei variously substituted and linked to each other through carbons at the alpha position.
Identifier: GO:0046906
Parent terms: is a binding
Child terms with annotated genes: heme binding (185); cobalamin binding (6)
Aspect: molecular function
Evidence codes: IEA electronic annotation; ISO sequence orthology; ISS sequence or structural similarity

Genes annotated directly (2):
- Abcb6 (ATP binding cassette subfamily B member 6): enables, ISS; IEA; ISO
- Fech (ferrochelatase): enables, ISO

Further genes annotated to more specific terms (189):
Cycsl2 Eif2ak1 Cyp39a1 Nox4 Cyp2b2 Cyp11a1 Cyp4a2 Cyp2a3 Dgcr8 Cyp2c12 Cyp2g1 Hbb-b2 Cyp11b3 Cyp2b1 Slc48a1 Ptgs2 Cyp4f5 Cyb5b Cyp4f17 Hba-a2 Cyb5a Gucy1a2 Mmab Suox Kcnh7
Cyp3a23-3a1 Cyp2t1 Cyp2b14 Steap4 Cyp3a2 Tdo2 Cyp2c66 Pgrmc2 Cyp8b1 Cyp2d5 Cyp2b3 Hbq1b Cyp2c55 LOC134485234 Cblif Thap4 Cyp26c1 Cyp2d3 Cyp11b2 Cyp3a73 Cyp2e1 Hbe1 Cyp2j3 Hba-a1 Cyp4a3
Cyp2c13 Src Hbz Mtr Ido1 Cyp3a62 Ptgis Cyp2j4 Cyp4a8 Cyp27a1 Cyp4f1 Cyp19a1 Cyp2b15 Gucy1b2 Cyp2d2 Nos3 Cyp4x1 Cyp2a2 Cyp27b1 Steap3 Cyp2c7l1 Ambp Tbxas1 Ptgs1 Nox3
Cyp4a2l1 Cyp2c23 Cyb5d2 Cyp7a1 Hmox2 Cyp4a1 LOC100911718 Cyp2u1 LOC134483996 Jak2 mt-Co1 Tcn2 Cyp2c6v1l1 Gucy1b1 Sdhd Mpo Hebp1 Cyp2c6 Rsad1 Cyp2ac1 Cycs LOC134484015 Gucy1a1 Cyba Cyp2j10
Cyc1 Cybb Cbs LOC120098584 Cyp2b21 Nos1 Cyp2j16 Nos2 Cyp11b2l1 Cyp2f4 Pgrmc1 Cyp11b1 Cyp4f18 Cyp46a1 Hrgl1 Cyp2w1 Adgb Pxdn Cyp2c22 Hbb-bs Hbb-b1 Cyp7b1 Lpo AABR07004560.1 Mb
LOC103691092 Hba-a3 Steap1 Cyp2r1 Epx AABR07054614.1 Cyp4b1 Ido2 Cyp4f39 Cyp4f37 Nr1d1 Cyp4f6 Cyp2c24 Duox1 Hbbl1 Cyp51 Cyp2ab1 Flvcr2 Cyct Duox2 Fa2h Cyp2b12 Hebp2 Cyp21a1 Cyp4f40
Cyp2d4 Flvcr1 Hmox1 Alb ENSRNOG00000070249 Stc2 Prdx1 Cyp3a18 Hbb-bt Cyp3a9 Cyp2c11 Cyp2c7 LOC100912642 Tpo Cd320 Cyp2d1 Ngb Cyb561d2 Cyp2s1 Cyp1b1 Hbg1 Cyb5r4 Mmut Cyp26b1 Cyp4v3
Cyp26a1 Cygb Hccs Cyp2a1 Cyp4f4 Hbe2 Cat Cyp20a1 Cyp1a2 Cyp1a1 Hrg Cyp24a1 Sdhc Cyp17a1
